hypothyroidism, congenital, nongoitrous, 7
Homo sapiens, GenCC gene-disease validity submissions

Identifier: MONDO:0032819

Genes (1):
- TRHR (thyrotropin releasing hormone receptor): strong (autosomal recessive, Labcorp Genetics (formerly Invitae)) PMID:9141550 PMID:19213691; strong (autosomal recessive, PanelApp Australia) PMID:9141550 PMID:19213692
